Organism: Nakaseomyces glabratus CBS 138
Source: Gene Ontology annotations
Aspect: molecular function
Evidence codes: IEA electronic annotation

Genes annotated directly (2):
- CAGL0G06292g: enables, IEA
- CAGL0L11198g: enables, IEA

GO term: flap-structured DNA binding
Binding to a flap structure in DNA. A DNA flap structure is one in which a single-stranded length of DNA or RNA protrudes from a double-stranded DNA molecule.
Identifier: GO:0070336
Parent terms: is a DNA binding
